regulation of somatic stem cell population maintenance
Gallus gallus, Gene Ontology annotations

Any process that modulates the frequency, rate or extent of somatic stem cell population maintenance.

Identifier: GO:1904672
Parent terms: is a regulation of stem cell population maintenance
Regulates: regulates somatic stem cell population maintenance
Aspect: biological process
Evidence codes: IEA electronic annotation

Genes annotated directly (1):
- TAF5L (TATA-box binding protein associated factor 5 like): involved in, IEA
